myopathy with myalgia, increased serum creatine kinase, and with or without episodic rhabdomyolysis 1
Homo sapiens, Alliance of Genome Resources disease annotations

A muscular disease characterized by the onset of muscle cramping and stiffness on exertion in infancy or early childhood, although later (even adult) onset has also been reported that has material basis in homozygous or compound heterozygous mutation in the MLIP gene on chromosome 6p12.

Identifier: DOID:0061183
Synonyms: MMCKR1
Parent terms: is a autosomal recessive disease; is a Myopathy with myalgia, increased serum creatine kinase, and with or without episodic rhabdomyolysis
Evidence codes: IAGP association of genotype and phenotype

Associated genes (1):
- MLIP (muscular LMNA interacting protein): implicated, IAGP
